Phenotype: decreased cell proliferation
Species: Mus musculus
Database: Mouse Genome Informatics, Mammalian Phenotype annotations of single-gene genotypes
Description: reduction in the expansion rate of a cell population by cell division
Identifier: MP:0000352
Synonyms: reduced cell proliferation
Parent terms: is a abnormal cell proliferation
Child terms with annotated genes: decreased hepatocyte proliferation (27); decreased B cell proliferation (87); decreased T cell proliferation (162); decreased otic epithelial cell proliferation (2); decreased splenocyte proliferation (18); decreased keratinocyte proliferation (14); decreased mammary gland epithelial cell proliferation (14); decreased lung endothelial cell proliferation (4); decreased mesenchymal cell proliferation involved in lung development (5); decreased embryonic epiblast cell proliferation (10); decreased fetal cardiomyocyte proliferation (18); decreased kidney cell proliferation (9); decreased fibroblast proliferation (112); decreased pancreatic beta cell proliferation (8); decreased CD8-positive, alpha-beta memory T cell proliferation (1); decreased hematopoietic stem cell proliferation (6); decreased pancreatic endocrine progenitor cell proliferation (1); decreased macrophage proliferation (3); decreased inner cell mass proliferation (66); decreased trophectoderm cell proliferation (4); decreased endothelial cell proliferation (2); decreased neural crest cell proliferation (3); decreased cerebellar granule cell precursor proliferation (3); decreased chondrocyte proliferation (16); decreased vascular endothelial cell proliferation (10); decreased osteoblast proliferation (7); decreased myoblast proliferation (2); decreased granulosa cell proliferation (9); decreased vascular smooth muscle cell proliferation (3)
Further genes annotated only to more specific terms: 504

Genes whose perturbation gives this phenotype (198):
- A1cf: A1cf<tm1Ddsn>/A1cf<tm1Ddsn> PMID:16055734
- Aatf: Aatf<Gt(pGT1.8geo)3Pgr>/Aatf<Gt(pGT1.8geo)3Pgr> PMID:11071758
- Aebp1: Aebp1<tm1Mdl>/Aebp1<tm1Mdl> PMID:11438679
- Arb2a: Arb2a<Tg(Tyr)TpNpin>/Arb2a<Tg(Tyr)TpNpin> PMID:29311329
- Atf4 (activating transcription factor 4): Atf4<tm1Tow>/Atf4<tm1Tow> PMID:11806972
- Atf6: Atf6<tm1.1Rjk>/Atf6<tm1.1Rjk> PMID:17765679
- Atm: Atm<tm1.1Mmpl>/Atm<tm1.1Mmpl> PMID:26310626
- Atmin: Atmin<tm1.1Axbe>/Atmin<tm1.1Axbe> PMID:20889973
- Axd: Axd/Axd PMID:21262862
- Barx1: Barx1<tm1Shiv>/Barx1<tm1Shiv> PMID:22084104
- Birc6: Birc6<tm1Sjen>/Birc6<tm1Sjen> PMID:15485903
- Bmi1: Bmi1<tm1Brn>/Bmi1<tm1Brn> PMID:18366140
- Bmpr1b: Bmpr1b<Tg(ACTB-FLP)4917Dym>/Bmpr1b<Tg(ACTB-FLP)4917Dym> PMID:10631181
- Bptf: Bptf<Gt(XG023)Byg>/Bptf<Gt(XG023)Byg> PMID:18974875
- Brca1: Brca1<tm1Whl>/Brca1<tm1Whl> PMID:8698242
- Brd2: Brd2<Gt(RRE050)Byg>/Brd2<Gt(RRE050)Byg> PMID:19301389; Brd2<Gt(RRE050)Byg>/Brd2<+> PMID:19301389
- Brip1: Brip1<Gt(RRI409)Byg>/Brip1<Gt(RRI409)Byg> PMID:26490168
- C1qbp (complement component 1, q subcomponent binding protein): C1qbp<tm1.1Tuch>/C1qbp<tm1.1Tuch> PMID:22904065
- Cacfd1: Cacfd1<tm1.1Geno>/Cacfd1<tm1.1Geno> PMID:22362363
- Ccnf: Ccnf<tm1.1Sje>/Ccnf<tm1.1Sje> PMID:14993286
- Cd34: Cd34<tm1Szk>/Cd34<tm1Szk> PMID:17483328
- Cd74: Cd74<tm1Eae>/Cd74<tm1Eae> PMID:19188446
- Cdc20: Cdc20<tm1.1Pzg>/Cdc20<tm1.1Pzg> PMID:19528295
- Cdk11b (cyclin dependent kinase 11B): Cdk11b<tm1Vjk>/Cdk11b<tm1Vjk> PMID:15060143
- Cdkn1b: Cdkn1b<tm1Jro>/Cdkn1b<tm1Jro> PMID:11565035
- Cebpb (CCAAT/enhancer binding protein beta): Cebpb<tm2.1Acle>/Cebpb<tm2.1Acle> PMID:20047998
- Cep135: Cep135<em2Mama>/Cep135<em2Mama> PMID:34237032
- Cep55: Cep55<em1.1Hyli>/Cep55<em1.1Hyli> PMID:33475699
- Cert1: Cert1<Gt(RRF047)Byg>/Cert1<Gt(RRF047)Byg> PMID:19139267
- Chd7: Chd7<Gt(S20-7E1)Sor>/Chd7<+> PMID:21596839; Chd7<Gt(S20-7E1)Sor>/Chd7<Gt(S20-7E1)Sor> PMID:21596839
- Chek1: Chek1<tm1Sje>/Chek1<tm1Sje> PMID:10859164
- Cib1: Cib1<tm1Prse>/Cib1<tm1Prse> PMID:16982698
- Cops5: Cops5<tm1Fxc>/Cops5<+> PMID:20802511
- Coq7: Coq7<tm1Tsh>/Coq7<tm1Tsh> PMID:11716496
- Cspg4: Cspg4<tm1Wbst>/Cspg4<tm1Wbst> PMID:10036240
- Ctc1: Ctc1<tm1.1Schg>/Ctc1<tm1.1Schg> PMID:22531781
- Ctnnd1: Ctnnd1<tm1Abre>/Ctnnd1<tm1Abre> PMID:18809907
- Cul4b: Cul4b<tm1.1Yxg>/Y PMID:22606329
- Cux2 (cut-like homeobox 2): Cux2<Gt(OST440231)Lex>/Cux2<Gt(OST440231)Lex> PMID:18223201
- Cybb: Cybb<tm1Din>/? PMID:32655758
- Dclre1a: Dclre1a<tm1Rleg>/Dclre1a<tm1Rleg> PMID:16260620
- Ddr2: Ddr2<tm1Kln>/Ddr2<tm1Kln> PMID:11375938
- Dennd1a: Dennd1a<em1Jgfu>/Dennd1a<em1Jgfu> PMID:30884041
- Dhps: Dhps<Gt(RRM039)Byg>/Dhps<Gt(RRM039)Byg> PMID:21850436
- Dnmt1: Dnmt1<tm1Jae>/Dnmt1<tm1Jae> PMID:1606615; Dnmt1<tm2Enl>/Dnmt1<tm2Enl> PMID:17893328; Dnmt1<tm1Okan>/Dnmt1<tm2Enl> PMID:17893328
- Dot1l: Dot1l<tm1.1Tche>/Dot1l<tm1.1Tche> PMID:18787701
- E2f3: E2f3<tm1Lees>/E2f3<tm1Lees> PMID:10733529
- Ecsit (ECSIT signalling integrator): Ecsit<tm1Gho>/Ecsit<tm1Gho> PMID:14633973
- Eif5a: Eif5a<Gt(RRE174)Byg>/Eif5a<Gt(RRE174)Byg> PMID:21850436
- Eloa: Eloa<tm1Aso>/Eloa<tm1Aso> PMID:17170753
- Emg1: Emg1<tm1.1Btr>/Emg1<tm1.1Btr> PMID:25708872
- Enpp2: Enpp2<tm1.1Vart>/Enpp2<tm1.1Vart> PMID:20079728
- Ercc1: Ercc1<tm2Jhjh>/Ercc1<tm2Jhjh> PMID:9197240; Ercc1<tm1Jhjh>/Ercc1<tm1Jhjh> PMID:17183314
- Eri1 (exoribonuclease 1): Eri1<tm1.2Anse>/Eri1<tm1.2Anse> PMID:18438418
- Fblim1: Fblim1<tm1.1Chen>/Fblim1<tm1.1Chen> PMID:22556421
- Fen1 (flap structure specific endonuclease 1): Fen1<tm1Bhsh>/Fen1<tm1Bhsh> PMID:17283043; Fen1<tm2Klng>/Fen1<tm2Klng> PMID:18559501
- fpw: fpw/fpw PMID:19513787
- Fzr1: Fzr1<tm1.1Mama>/Fzr1<tm1.1Mama> PMID:18552834; Fzr1<Gt(RRJ067)Byg>/Fzr1<Gt(RRJ067)Byg> PMID:19160489
- G3bp1: G3bp1<tm1Tazi>/G3bp1<tm1Tazi> PMID:16166649
- Gadd45gip1: Gadd45gip1<tm1Kong>/Gadd45gip1<tm1Kong> PMID:18200042
- Gclc (glutamate-cysteine ligase, catalytic subunit): Gclc<tm1Mwl>/Gclc<tm1Mwl> PMID:10805773
- Gipc1: Gipc1<Gt(OST93079)Lex>/Gipc1<Gt(OST93079)Lex> PMID:16740480
- Glrx: Glrx<tm3Ysh>/Glrx<tm3Ysh> PMID:18586881
- Gmnn: Gmnn<tm1Nyma>/Gmnn<tm1Nyma> PMID:17054725
- Gnb1: Gnb1<Gt(prvSStrap)4B8Yiw>/Gnb1<Gt(prvSStrap)4B8Yiw> PMID:20186915
- Gnl3: Gnl3<Gt(W223E05)Wrst>/Gnl3<Gt(W223E05)Wrst> PMID:17000755; Gnl3<Gt(W223E05)Wrst>/Gnl3<+> PMID:17000755; Gnl3<Gt(S4-4B1)Sor>/Gnl3<Gt(S4-4B1)Sor> PMID:22689653
- Gnpnat1 (glucosamine-phosphate N-acetyltransferase 1): Gnpnat1<tm1Mak>/Gnpnat1<tm1Mak> PMID:11013212
- Gpx1 (glutathione peroxidase 1): Gpx1<tm1Kola>/Gpx1<tm1Kola> PMID:14732290
- H2ax: H2ax<tm1Nus>/H2ax<tm1Nus> PMID:11934988
- Hand1: Hand1<tm2(Hand1)Abfi>/Hand1<tm2(Hand1)Abfi> PMID:20737509; Hand1<tm2.1(Hand1)Abfi>/Hand1<tm2.1(Hand1)Abfi> PMID:20737509
- Hells: Hells<tm1Rarc>/Hells<tm1Rarc> PMID:15105378
- Hipk2 (homeodomain interacting protein kinase 2): Hipk2<tm1Afus>/Hipk2<tm1Afus> PMID:19364276
- Htt: Htt<tm3Szi>/Htt<tm3Szi> PMID:16403806
- Hus1: Hus1<tm1Led>/Hus1<tm2Rsw> PMID:17220276
- Igf2bp1: Igf2bp1<Gt(OST33739)Lex>/Igf2bp1<Gt(OST33739)Lex> PMID:15121863; Igf2bp1<Gt(OST33739)Lex>/Igf2bp1<Gt(OST33739)Lex> PMID:24192035
- Irs1 (insulin receptor substrate 1): Irs1<tm1Tka>/Irs1<tm1Tka> PMID:14736890
- Itga11 (integrin alpha 11): Itga11<tm1Dgul>/Itga11<tm1Dgul> PMID:17420280
- Itgb1: Itgb1<tm1Ehi>/Itgb1<tm1Ehi> PMID:11980921
- Jun: Jun<tm1Wag>/Jun<tm1Wag> PMID:20300111; Jun<tm2.1Wag>/Jun<tm2.1Wag> PMID:10080190; Jun<tm6.1(Jund)Wag>/Jun<tm6.1(Jund)Wag> PMID:20300111
- Kdm8: Kdm8<tm1Tasu>/Kdm8<tm1Tasu> PMID:22241836
- Kif14: Kif14<lag>/Kif14<lag> PMID:23308235
- Kif18a: Kif18a<tm1Zgwg>/Kif18a<tm1Zgwg> PMID:20981276
- Kitl: Kitl<tm2.1Pbes>/Kitl<tm2.1Pbes> PMID:19874813
- Klf6: Klf6<tm1Fdmn>/Klf6<tm1Fdmn> PMID:16234353
- Kmt2c: Kmt2c<tm1.1Jwle>/Kmt2c<tm1.1Jwle> PMID:17021013
- Ksr1: Ksr1<tm1Kole>/Ksr1<tm1Kole> PMID:12874031
- Lats2: Lats2<tm1Raz>/Lats2<tm1Raz> PMID:15343267
- Lig4: Lig4<tm1Fwa>/Lig4<tm1Fwa> PMID:9823897
- Lims1: Lims1<tm1.2Chen>/Lims1<tm1.2Chen> PMID:15798193
- Lmnb1: Lmnb1<Gt(XA130)Byg>/Lmnb1<Gt(XA130)Byg> PMID:15232008
- Ltb4r1: Ltb4r1<tm1Tksh>/Ltb4r1<tm1Tksh> PMID:16177061
- Mad2l2 (MAD2 mitotic arrest deficient-like 2): Mad2l2<repro22>/Mad2l2<repro22> PMID:24356953
- Map2k5: Map2k5<tm1Ctr>/Map2k5<tm1Ctr> PMID:15601854
- Mcm10: Mcm10<tm1Hlee>/Mcm10<tm1Hlee> PMID:21693137
- Mcm4: Mcm4<chaos3>/Mcm4<chaos3> PMID:17143284
- Mdc1: Mdc1<Gt(OST441263)Lex>/Mdc1<Gt(OST441263)Lex> PMID:16427009
- Mdm2: Mdm2<tm1Bay>/Mdm2<tm1Mep> PMID:12509446
- Mdm4: Mdm4<Gt(VICTR20)7Lex>/Mdm4<Gt(VICTR20)7Lex> PMID:12101245; Mdm4<tm1Glo>/Mdm4<tm1Glo> PMID:11528400; Mdm4<Gt(VICTR20)7Lex>/Mdm4<Gt(VICTR20)7Lex> PMID:20962274; 1 more
- Med31: Med31<l11Jus15>/Med31<l11Jus15> PMID:20347762
- Metap2: Metap2<tm1.2Ccr>/Metap2<tm1.2Ccr> PMID:16790550
- Mmp13: Mmp13<tm1Jdar>/Mmp13<tm1Jdar> PMID:19590036
- Morf4l1: Morf4l1<tm1Kto>/Morf4l1<tm1Kto> PMID:15798182
- Mus81: Mus81<tm1Chmg>/Mus81<tm1Chmg> PMID:16107704
- Myc: Myc<tm1Jlc>/Myc<tm1Jlc> PMID:12368264
- Ncoa3: Ncoa3<tm1Rsd>/Ncoa3<tm1Rsd> PMID:11087842
- Nkx2-5: Nkx2-5<tm1Siz>/Nkx2-5<tm1Siz> PMID:11390666
- Nkx3-2: Nkx3-2<tm1Tno>/Nkx3-2<tm1Tno> PMID:10886375
- Nlrp3: Nlrp3<tm3.1Hhf>/Nlrp3<+> PMID:22558291
- Nol3: Nol3<tm1.1Rnkt>/Nol3<tm1.1Rnkt> PMID:22082675
- Nrf1: Nrf1<tm1Rcs>/Nrf1<tm1Rcs> PMID:11134350
- Nrp2: Nrp2<tm1Ddg>/Nrp2<tm1Ddg> PMID:20065093
- Pa2g4: Pa2g4<Gt(OST186047)Lex>/Pa2g4<Gt(OST186047)Lex> PMID:19094237
- Pak1ip1: Pak1ip1<mray>/Pak1ip1<mray> PMID:23935987
- Pak4: Pak4<tm1Amin>/Pak4<tm1Amin> PMID:19464366
- Parg: Parg<tm1Tmd>/Parg<tm1Tmd> PMID:15591342
- Parp1: Parp1<tm1Zqw>/Parp1<tm1Zqw> PMID:7698643
- Pax1 (paired box 1): Pax1<tm2.1Tlu>/Pax1<tm2.1Tlu> PMID:23377878
- Pax3 (paired box 3): Pax3<tm3.1(Pax7)Buck>/Pax3<tm3.1(Pax7)Buck> PMID:15132998; Pax3<tm3.1(Pax7)Buck>/Pax3<Sp> PMID:15132998
- Paxip1: Paxip1<tm1Gdr>/Paxip1<tm1Gdr> PMID:12588986
- Pdcd1: Pdcd1<tm1.1Liux>/Pdcd1<tm1.1Liux> PMID:22949674
- Pds5b: Pds5b<tm1.2Alos>/Pds5b<tm1.2Alos> PMID:24141881
- Phf8: Phf8<tm1.1Hoch>/Y PMID:28485378
- Pik3c3: Pik3c3<tm1.1Fawa>/Pik3c3<tm1.1Fawa> PMID:21283715
- Pik3ca: Pik3ca<tm1Nbm>/Pik3ca<tm1Nbm> PMID:10196176
- Plrg1: Plrg1<tm2Jcbr>/Plrg1<tm2Jcbr> PMID:19307306
- Pnkp: Pnkp<tm1Pmc>/Pnkp<tm1Pmc> PMID:26290337
- Polb: Polb<tm1.1Jbsw>/Polb<tm1.1Jbsw> PMID:22493258
- Pold1: Pold1<tyrn>/Pold1<tyrn> PMID:35876795
- Pot1a: Pot1a<tm1.1Schg>/Pot1a<tm1.1Schg> PMID:16839876; Pot1a<tm1Schg>/Pot1a<tm1.1Schg> PMID:16839876
- Prdx1: Prdx1<tm1Rave>/Prdx1<tm1Rave> PMID:12891360
- Prpf19: Prpf19<tm1Glri>/Prpf19<tm1Glri> PMID:17283042
- Psme3 (proteaseome (prosome, macropain) activator subunit 3 (PA28 gamma, Ki)): Psme3<tm1Tchi>/Psme3<tm1Tchi> PMID:10608895
- Ptbp1: Ptbp1<tm1Msol>/Ptbp1<tm1Msol> PMID:21423341
- Pthlh (parathyroid hormone-like peptide): Pthlh<tm2Ack>/Pthlh<tm2Ack> PMID:19091948
- Ptp4a2 (protein tyrosine phosphatase 4a2): Ptp4a2<Gt(AQ0673)Wtsi>/Ptp4a2<Gt(AQ0673)Wtsi> PMID:22791713
- Ptpn11: Ptpn11<tm1Paw>/Ptpn11<tm1Paw> PMID:16516835
- Pttg1: Pttg1<tm1Pzg>/Pttg1<tm1Pzg> PMID:11516952
- Pura: Pura<tm1Kkh>/Pura<tm1Kkh> PMID:12972605; Pura<tm1Kkh>/Pura<+> PMID:12972605
- Pxdn: Pxdn<mhdakta048>/Pxdn<mhdakta048> PMID:24895407
- Rab10: Rab10<tm1Tax>/Rab10<tm1Tax> PMID:25860786
- Rad50: Rad50<tm1Jpt>/Rad50<tm1Jpt> PMID:10377422
- Rad51: Rad51<tm1Hst>/Rad51<tm1Hst> PMID:8943369
- Rad54l2: Rad54l2<Gt(A016E03)Oaj>/Rad54l2<Gt(A016E03)Oaj> PMID:17374848
- Raf1: Raf1<tm3Ulb>/Raf1<tm3Ulb> PMID:18922468
- Rapgef2: Rapgef2<tm1.2Hous>/Rapgef2<tm1.2Hous> PMID:20595512
- Rbx1: Rbx1<Gt(XB674)Byg>/Rbx1<Gt(XB674)Byg> PMID:19325126; Rbx1<Gt(XB674)Byg>/Rbx1<+> PMID:19325126
- Rictor: Rictor<tm1.2Mgn>/Rictor<tm1.2Mgn> PMID:16962829
- Rif1: Rif1<Gt(A045A01)Wrst>/Rif1<Gt(A045A01)Wrst> PMID:19948482
- Rnaseh2b: Rnaseh2b<tm1a(EUCOMM)Wtsi>/Rnaseh2b<tm1a(EUCOMM)Wtsi> PMID:22579044
- Rnf7: Rnf7<Gt(XE423)Byg>/Rnf7<Gt(XE423)Byg> PMID:22118770
- Rpa1: Rpa1<tm1Wed>/Rpa1<tm1Wed> PMID:15965476
- Sall4: Sall4<tm1Yam>/Sall4<tm1Yam> PMID:19476507
- Sbno1: Sbno1<tm1.1Hssk>/Sbno1<tm1.1Hssk> PMID:28401892
- Serpinb5: Serpinb5<tm1Zha>/Serpinb5<tm1Zha> PMID:14985257; Serpinb5<tm1Zha>/Serpinb5<+> PMID:14985257
- Sirt6: Sirt6<tm1Fwa>/Sirt6<tm1Fwa> PMID:16439206
- Six1: Six1<tm1Rsd>/Six1<tm1Rsd> PMID:14628042
- Slc20a1: Slc20a1<tm1.2Lbek>/Slc20a1<tm1.2Lbek> PMID:20161774
- Slc26a2 (solute carrier family 26 (sulfate transporter), member 2): Slc26a2<tm1Aros>/Slc26a2<tm1Aros> PMID:15703192
- Smad4: Smad4<tm1Cxd>/Smad4<tm1Cxd> PMID:9520423; Smad4<tm1Mak>/Smad4<tm1Mak> PMID:9420335
- Smg1: Smg1<Gt(RRT449)Byg>/Smg1<Gt(RRT449)Byg> PMID:20566848
- Ssbp3: Ssbp3<Tg(SOD1)1Hssk>/Ssbp3<Tg(SOD1)1Hssk> PMID:15857913
- Stag1: Stag1<Gt(P099A04)Wrst>/Stag1<Gt(P099A04)Wrst> PMID:22415365; Stag1<Gt(P099A04)Wrst>/Stag1<+> PMID:22415365
- Sumo2: Sumo2<tm1Weiy>/Sumo2<tm1Weiy> PMID:24891386
- Suz12: Suz12<Gt(Betageo)1Khe>/Suz12<Gt(Betageo)1Khe> PMID:15385962
- Tasp1: Tasp1<tm1.1Jjdh>/Tasp1<tm1.1Jjdh> PMID:16951254
- Tert (telomerase reverse transcriptase): Tert<tm3Rdp>/Tert<tm3Rdp> PMID:22341455
- Tgif1: Tgif1<tm1Pah>/Tgif1<tm1Pah> PMID:16705179
- Tiam1: Tiam1<tm1Jgc>/Tiam1<tm1Jgc> PMID:12075356
- Tjp2: Tjp2<tm1Whun>/Tjp2<tm1Whun> PMID:18172007
- Tnrc6a: Tnrc6a<Gt(XE786)Byg>/Tnrc6a<Gt(XE786)Byg> PMID:22187428
- Topbp1: Topbp1<tm1.2Dsh>/Topbp1<tm1.2Dsh> PMID:21149450
- Tpt1: Tpt1<tm1.1Atel>/Tpt1<tm1.1Atel> PMID:18274553
- Traip: Traip<tm1Jarh>/Traip<tm1Jarh> PMID:17927961
- Trp53: Trp53<tm1Tyj>/Trp53<tm1Tyj> PMID:21487039
- Trp53bp1: Trp53bp1<tm1Jc>/Trp53bp1<tm1Jc> PMID:12640136; Trp53bp1<Gt(OST94324)Lex>/Trp53bp1<Gt(OST94324)Lex> PMID:12578828
- Trp63: Trp63<tm2Brd>/Trp63<tm2Brd> PMID:16107615; Trp63<tm3.1Brd>/Trp63<tm3.1Brd> PMID:16107615
- Tsg101: Tsg101<tm1Mak>/Tsg101<tm1Mak> PMID:11172041
- Tsn (translin): Tsn<Gt(OST63223)Lex>/Tsn<Gt(OST63223)Lex> PMID:12944470
- Tubgcp4: Tubgcp4<tm1Rzh>/Tubgcp4<tm1Rzh> PMID:31209365
- Txnrd1: Txnrd1<tm1.1Marc>/Txnrd1<tm1.1Marc> PMID:15713651
- Ubc: Ubc<tm1Rrk>/Ubc<tm1Rrk> PMID:17491588
- Ubr5: Ubr5<tm1Ckww>/Ubr5<tm1Ckww> PMID:15282321
- Usp17lc: Usp17lc<tm1Khb>/Usp17lc<tm1Khb> PMID:22984479
- Utf1: Utf1<tm1Okud>/Utf1<tm1Okud> PMID:23874519
- Vhl: Vhl<tm1Jae>/Vhl<tm1Jae> PMID:20399150
- Wdhd1 (WD repeat and HMG-box DNA binding protein 1): Wdhd1<em1Isyu>/Wdhd1<em1Isyu> PMID:33716172
- Wdr62 (WD repeat domain 62): Wdr62<tm1.1Jfch>/Wdr62<tm1.1Jfch> PMID:31197141
- Wnt6: Wnt6<tm1Akis>/Wnt6<tm1Akis> PMID:23175771
- Xbp1: Xbp1<tm1.2Geno>/Xbp1<tm1.2Geno> PMID:23529610
- Xrcc6: Xrcc6<tm1Fwa>/Xrcc6<tm1Fwa> PMID:9390689
- Yy1: Yy1<tm1Yshi>/Yy1<tm2Yshi> PMID:16611997
- Zbtb17: Zbtb17<tm1Elr>/Zbtb17<tm1Elr> PMID:14560010
- Zbtb7c: Zbtb7c<tm1Mwhu>/Zbtb7c<tm1Mwhu> PMID:22253232
- Zc3h4: Zc3h4<em1(IMPC)Mbp>/Zc3h4<em1(IMPC)Mbp> PMID:33246328
- Zcchc8: Zcchc8<em1Sgao>/Zcchc8<em1Sgao> PMID:31747613
- Zfp36l1: Zfp36l1<tm1Pjb>/Zfp36l1<tm1Pjb> PMID:15226444
- Zfp949: Zfp949<tm1Htno>/Zfp949<tm1Htno> PMID:27196371
- Zmiz1: Zmiz1<tm1Zsu>/Zmiz1<tm1Zsu> PMID:17967885
